protein tyrosine kinase binding (GO:1990782)
Rattus norvegicus, miEAA, GO Annotations indirect mature

microRNAs (37):
rno-let-7a-5p rno-let-7b-5p rno-let-7c-5p rno-let-7d-3p rno-let-7i-5p rno-miR-1-3p rno-miR-124-3p rno-miR-129-5p rno-miR-130a-3p rno-miR-132-3p rno-miR-138-5p rno-miR-144-3p rno-miR-185-5p rno-miR-21-3p rno-miR-21-5p rno-miR-212-3p rno-miR-216a-5p rno-miR-223-3p rno-miR-25-3p rno-miR-26a-5p rno-miR-26b-5p rno-miR-290 rno-miR-29b-3p rno-miR-30a-5p rno-miR-30b-5p
rno-miR-30c-5p rno-miR-30e-5p rno-miR-320-3p rno-miR-335 rno-miR-351-5p rno-miR-378a-5p rno-miR-382-5p rno-miR-494-3p rno-miR-92a-3p rno-miR-92b-3p rno-miR-93-5p rno-miR-99a-5p
